# Neuroendocrine cell, Airway epithelium

Organism: Homo sapiens
Source: CellMarker 2.0
Tissue: Airway epithelium
Condition: normal

Marker genes (2):
- ASCL1 (achaete-scute family bHLH transcription factor 1): experiment (PMID 33730024)
- CHG1: experiment (PMID 33730024)

Cell Ontology: CL:0000165
Papers: Single-cell longitudinal analysis of SARS-CoV-2 infection in human airway epithelium identifies target cells, alterations in gene expression, and cell state changes. PLoS biology 2021 (PMID 33730024)
